Organism: Homo sapiens
Source: DisGeNET, curated associations
Class: Disease or Syndrome

Associated genes (5):
- HTRA1 (HtrA serine peptidase 1): score 0.50; GENOMICS_ENGLAND; 1 papers
- COL4A1 (collagen type IV alpha 1 chain): score 0.40; GENOMICS_ENGLAND; 1 papers
- GLA (galactosidase alpha): score 0.31; GENOMICS_ENGLAND; 1 papers
- ATP1A2 (ATPase Na+/K+ transporting subunit alpha 2): score 0.30; GENOMICS_ENGLAND; 1 papers
- SCN1A (sodium voltage-gated channel alpha subunit 1): score 0.30; GENOMICS_ENGLAND; 0 papers

Disease: Cerebral Small Vessel Diseases
UMLS: C2733158
